InterPro Predicted Protein Domain Annotations
Organism: Homo sapiens
Source: Harmonizome
Protein domains predicted for gene products based on sequence similarity to known domain signatures

## Sodium:neurotransmitter symporter, dopamine
Genes: SLC6A3

## Riboflavin kinase
Genes: RFK

## Lutropin-choriogonadotropic hormone receptor
Genes: LHCGR

## Tryptophan 5-monooxygenase
Genes: TPH1, TPH2

## Oxidoreductase, molybdopterin binding site
Genes: AOX1, SUOX, XDH

## Tetrahydrofolate dehydrogenase/cyclohydrolase, catalytic domain
Genes: MTHFD1, MTHFD1L, MTHFD2, MTHFD2L

## Neuropeptide FF receptor, type 2
Genes: NPFFR2

## Cysteine dioxygenase type I
Genes: CDO1

## Methylthioribulose-1-phosphate dehydratase, eukaryotes
Genes: APIP

## Rab5-interacting protein
Genes: RAB5IF

## TNF receptor-associated factor TRAF
Genes: TRAF1, TRAF2, TRAF3, TRAF4, TRAF5, TRAF6

## Acid phosphatase, type 5
Genes: ACP5

## Gem-associated protein 2
Genes: GEMIN2

## L-lactate dehydrogenase, active site
Genes: LDHA, LDHAL6A, LDHAL6B, LDHB, LDHC

## Myelin protein P0
Genes: MPZ

## Tubulin polyglutamylase TTLL-4
Genes: TTLL4

## Diacylglycerol kinase type I, N-terminal
Genes: DGKA, DGKB, DGKG

## Potassium channel, inwardly rectifying, Kir5
Genes: KCNJ16

## P-type ATPase, subfamily IIB
Genes: ATP2B1, ATP2B2, ATP2B3, ATP2B4

## Ribonuclease T2, active site
Genes: RNASET2

## Lon protease
Genes: LONP1, LONP2

## F-box associated (FBA) domain
Genes: FBXO17, FBXO2, FBXO27, FBXO44, FBXO6, NCCRP1

## Mitogen-activated protein (MAP) kinase kinase kinase 14
Genes: MAP3K14

## Probable phospholipid-transporting ATPase IH
Genes: ATP11A

## Proteasome beta subunit, C-terminal
Genes: PSMB10, PSMB7

## Ribosomal protein L18a/LX
Genes: RPL18A

## Heat shock factor protein 1
Genes: HSF1

## Cysteine-rich domain, DPF-motif
Genes: CDPF1

## Translocon-associated
Genes: SSR4

## Ctr copper transporter
Genes: SLC31A1, SLC31A2

